# granular component

Organism: Homo sapiens
Source: Gene Ontology annotations
Aspect: cellular component
Evidence codes: IDA direct assay; IEA electronic annotation; ISS sequence or structural similarity; TAS traceable author statement

A structure found in the nucleolus, which contains nearly completed preribosomal particles destined for the cytoplasm.

Genes annotated directly (6):
- FBL (fibrillarin rRNA 2'-O-methyltransferase): located in, IEA
- CDKN2AIP (CDKN2A interacting protein): located in, IDA PMID:12154087
- RRP1B (ribosomal RNA processing 1B): located in, IDA PMID:20926688
- NPM1 (nucleophosmin 1): located in, TAS; IEA
- SURF6 (surfeit 6): located in, ISS; IEA
- CLEC3B (C-type lectin domain family 3 member B): located in, IDA PMID:15848710

Identifier: GO:0001652
Parent terms: is a cellular anatomical structure; part of nucleolus
